Organism: Homo sapiens
Source: Harmonizome dataset PFOCR Pathway Figure Associations 2024
Set type: pathway
Association: protein-pathway associations extracted from figures in published literature
Measurement: association by literature curation

Genes (17):
CCNE1, CDKN2A, CNTF, CTNNB1, EGF, EGFR, ETV4, FAS, FLI1, HAVCR1, IGF1, PTEN, SMAD3, SP1, SPARC, TGFB3, TIMP1

Gene set: PMC3048914__F6
Differentially expressed genes in the MICs as compared to NSPCs (Pathway Figure Optical Character Recognition, )
Study: PMC3048914
Link: https://pfocr.wikipathways.org/figures/PMC3048914__F6.html
